GO term: ubiquitin protein ligase activity
Species: Candida albicans SC5314
Database: Gene Ontology annotations
Description: Catalysis of the transfer of ubiquitin to a substrate protein via the reaction X-ubiquitin + S = X + S-ubiquitin, where X is either an E2 or E3 enzyme, the X-ubiquitin linkage is a thioester bond, and the S-ubiquitin linkage is an amide bond: an isopeptide bond between the C-terminal glycine of ubiquitin and the epsilon-amino group of lysine residues in the substrate or, in the linear extension of ubiquitin chains, a peptide bond the between the C-terminal glycine and N-terminal methionine of ubiquitin residues.
Identifier: GO:0061630
Synonyms: protein ubiquitination activity; ubiquitin ligase activity
Parent terms: is a ubiquitin-protein transferase activity; is a ubiquitin-like protein ligase activity
Child terms with annotated genes: ubiquitin-ubiquitin ligase activity (6); histone ubiquitin ligase activity (2)
Aspect: molecular function
Evidence codes: IBA biological aspect of ancestor; IEA electronic annotation

Genes annotated directly: enables, IEA (8):
- CAALFM_C200350WA (DNA helicase)
- CAALFM_C504790CA (uncharacterized protein)
- CAALFM_C604050WA (uncharacterized protein)
- CAALFM_CR04350CA (uncharacterized protein)
- CAALFM_CR09750CA (phosphatidylinositol-3-phosphate-binding ubiquitin-protein ligase)
- PRP19
- RAD18 (E3 ubiquitin-protein ligase)
- UBC13

Genes annotated directly: enables, IEA; IBA (10):
CAALFM_C304420WA, CAALFM_C306040WA, CAALFM_C400500WA, CAALFM_C402960WA, CAALFM_C600260WA, CAALFM_C604470CA, HRD1, HRT1, TRY3, UBR1

Genes annotated directly: enables, IBA (23):
ATS1 BRE1 CAALFM_C114170WA CAALFM_C202520WA CAALFM_C206120CA CAALFM_C206780CA CAALFM_C300940WA CAALFM_C302410CA CAALFM_C304790WA CAALFM_C306560WA CAALFM_C307380WA CAALFM_C400470CA CAALFM_C401290WA CAALFM_C405250WA CAALFM_C601350WA CAALFM_C601620WA CAALFM_CR01170WA CAALFM_CR05540CA CAALFM_CR08650CA CAALFM_CR10610CA DOA10 RSP5 TOM1

Further genes annotated to more specific terms (6):
- BUL4 (Bul4p)
- CAALFM_C100540CA (uncharacterized protein)
- CAALFM_C304970CA (ubiquitin-ubiquitin ligase)
- CAALFM_C100530CA (uncharacterized protein)
- CAALFM_C401560CA (ubiquitin-ubiquitin ligase)
- BUL1 (Bul1p)
